# riboflavin transport

Organism: Rattus norvegicus
Source: Gene Ontology annotations
Aspect: biological process
Evidence codes: IBA biological aspect of ancestor; IDA direct assay; IEA electronic annotation; ISO sequence orthology; ISS sequence or structural similarity

The directed movement of riboflavin into, out of or within a cell, or between cells, by means of some agent such as a transporter or pore. Riboflavin (vitamin B2) is a water-soluble B-complex vitamin, converted in the cell to FMN and FAD, cofactors required for the function of flavoproteins.

Genes annotated directly (5):
- Abcg2 (ATP binding cassette subfamily G member 2): involved in, ISS; ISO
- Slc52a2 (solute carrier family 52 member 2): involved in, IDA PMID:18632736; IEA; IBA; ISO
- Rtbdn (retbindin): involved in, IBA
- Tmem237 (transmembrane protein 237): involved in, ISO
- Slc52a3 (solute carrier family 52 member 3): involved in, IDA PMID:19122205; IEA; IBA; ISO

Genes annotated directly: involved in, IEA (4):
Slc22a14, Abcg3l4, Abcg3l2, Gbp6

Identifier: GO:0032218
Parent terms: is a vitamin transport; is a nitrogen compound transport
